Organism: Rattus norvegicus
Source: Rat Genome Database disease ontology annotations
Evidence codes: ISO sequence orthology; ISS sequence or structural similarity

Genes annotated directly (1):
- Ripply2 (ripply transcriptional repressor 2): ISO from OMIM; ISS from MouseDO

Disease: spondylocostal dysostosis 6
A spondylocostal dysostosis that has material basis in homozygous or compound heterozygous mutation in the RIPPLY2 gene on chromosome 6q14.2.
Identifier: DOID:0112360
Synonyms: RIPPLY2-related condition; SCDO6; spondylocostal dysostosis 6, autosomal recessive
Parent terms: is a Spondylocostal Dysostosis, Autosomal Recessive
